# Human papillomavirus infectious disease

Organism: Xenopus laevis
Source: Alliance of Genome Resources disease annotations
Evidence codes: IEA electronic annotation

A viral infectious disease that has material basis in human papillomaviruses, which establish productive infections only in the stratified epithelium of the skin or mucous membranes. These viruses cause warts and sometimes tumors. They are transmitted by sexual contact.

Associated genes (17):
- adar.S (adenosine deaminase, RNA-specific S homeolog): implicated via orthology, IEA based on ADAR (Hsa)
- ccng1.L (cyclin G1 L homeolog): marker via orthology, IEA based on CCNG1 (Hsa)
- ccng1.S (cyclin G1 S homeolog): marker via orthology, IEA based on CCNG1 (Hsa)
- egfr.L (epidermal growth factor receptor L homeolog): marker via orthology, IEA based on EGFR (Hsa)
- egfr.S (epidermal growth factor receptor S homeolog): marker via orthology, IEA based on EGFR (Hsa)
- fgfr3.L (fibroblast growth factor receptor 3 (achondroplasia, thanatophoric dwarfism) L homeolog): implicated via orthology, IEA based on FGFR3 (Hsa)
- fgfr3.S (fibroblast growth factor receptor 3 (achondroplasia, thanatophoric dwarfism) S homeolog): implicated via orthology, IEA based on FGFR3 (Hsa)
- foxp3.L (forkhead box P3 L homeolog): implicated via orthology, IEA based on FOXP3 (Hsa)
- foxp3.S (forkhead box P3 S homeolog): implicated via orthology, IEA based on FOXP3 (Hsa)
- gstm1.S (glutathione S-transferase mu 1 S homeolog): implicated via orthology, IEA based on GSTM1 (Hsa)
- mthfr.L (methylenetetrahydrofolate reductase (NAD(P)H) L homeolog): implicated via orthology, IEA based on MTHFR (Hsa)
- mthfr.S (methylenetetrahydrofolate reductase (NAD(P)H) S homeolog): implicated via orthology, IEA based on MTHFR (Hsa)
- mx1.L (MX dynamin-like GTPase 1 L homeolog): marker via orthology, IEA based on MX1 (Hsa)
- tlr3.L (toll like receptor 3 L homeolog): marker via orthology, IEA based on TLR3 (Hsa)
- tlr9.L (toll like receptor 9 L homeolog): marker via orthology, IEA based on TLR9 (Hsa)
- ube3a.L (ubiquitin protein ligase E3A (human papilloma virus E6-associated protein, Angelman syndrome) L homeolog): implicated via orthology, IEA based on UBE3A (Hsa)
- ube3a.S (ubiquitin protein ligase E3A (human papilloma virus E6-associated protein, Angelman syndrome) S homeolog): implicated via orthology, IEA based on UBE3A (Hsa)

Further genes annotated to more specific terms (30):
ccl20.L, ccl20.S, cib1.L, cib1.S, ctla4.L, ctla4.S, cxcr4.L, cxcr4.S, il10.L, il10.S, il6.L, il6.S, myd88.L, myd88.S, pdcd1.L, pdcd1.S, ptpn6.L, ptpn6.S, rhoh.L, rhoh.S, serpinf1.L, tgfb1.L, tgfb1.S, tlr2.L, tlr2.S,
tlr7.L, tlr8.L, tmc6.L, tnf.L, tnf.S

Identifier: DOID:11166
Synonyms: HPV; Papillomavirus Infection; papillomavirus infections; papillomavirus infectious disease
Parent terms: is a DNA Virus Infections; is a Uterine Cervical Neoplasms; is a Tumor Virus Infections
Child terms with annotated genes: recurrent respiratory papillomatosis (4); skin papilloma (34)
